# PD089484

Organism: Homo sapiens
Source: Probes & Drugs

Targets (5):
- ADRA1D (adrenoceptor alpha 1D): biochemical pActivity 6.45
- ADRA1B (adrenoceptor alpha 1B): biochemical pActivity 6.45
- DRD2 (dopamine receptor D2): biochemical pActivity 8.05
- SLC6A4 (solute carrier family 6 member 4): biochemical pActivity 7.52
- ADRA1A (adrenoceptor alpha 1A): biochemical pActivity 6.45
